Organism: Homo sapiens
Source: Enrichr library Panther 2016
Set type: genes taking part in a curated pathway
Resource: http://www.pantherdb.org/pathway/

Genes (18):
- SNAP23 (synaptosome associated protein 23)
- SNAP25 (synaptosome associated protein 25)
- GNAI1 (G protein subunit alpha i1)
- VAMP3 (vesicle associated membrane protein 3)
- SNAP29 (synaptosome associated protein 29)
- PDYN (prodynorphin)
- VAMP1 (vesicle associated membrane protein 1)
- KCNK3 (potassium two pore domain channel subfamily K member 3)
- VAMP2 (vesicle associated membrane protein 2)
- ADCY7 (adenylate cyclase 7)
- PENK (proenkephalin)
- VAMP8 (vesicle associated membrane protein 8)
- OPRD1 (opioid receptor delta 1)
- GNAI3 (G protein subunit alpha i3)
- STX3 (syntaxin 3)
- ADCY2 (adenylate cyclase 2)
- GNAI2 (G protein subunit alpha i2)
- KCNK9 (potassium two pore domain channel subfamily K member 9)

Gene list: Opioid proenkephalin pathway Homo sapiens P05915
